Organism: Homo sapiens
Source: miEAA, GO Annotations indirect mature

microRNAs (16):
- hsa-miR-101-3p
- hsa-miR-130a-5p
- hsa-miR-149-5p
- hsa-miR-218-5p
- hsa-miR-23a-3p
- hsa-miR-23b-3p
- hsa-miR-23c
- hsa-miR-30d-5p
- hsa-miR-3148
- hsa-miR-335-5p
- hsa-miR-3613-3p
- hsa-miR-4668-5p
- hsa-miR-615-3p
- hsa-miR-744-5p
- hsa-miR-9-5p
- hsa-miR-92b-3p

microRNA set: bone trabecula formation (GO:0060346)
